Organism: Mus musculus
Source: Alliance of Genome Resources curated wild-type expression
Aspect: anatomical structure

Genes expressed here (1):
- Gdf5 (growth differentiation factor 5): (TS22, RNA in situ) PMID:9012517

Structure: T5 rib cartilage condensation
Identifier: EMAPA:19414
Parent terms: part of rib cartilage condensation
